Curated Gene Ontology annotations of one organism
Evidence codes: ISS sequence or structural similarity

extracellular region (cellular component, GO:0005576)
- Q2XXL6 (Venom nerve growth factor 1): located in, ISS

metalloendopeptidase inhibitor activity (molecular function, GO:0008191)
- Q2XXL6: enables, ISS

Organism: Azemiops feae
